GO term: RNA polymerase II CTD heptapeptide repeat S2 kinase activity
Species: Mus musculus
Database: Gene Ontology annotations
Description: Catalysis of the reaction: ATP + RNA polymerase II large subunit CTD heptapeptide repeat (consensus YSPTSPS) = ADP + H+ + RNA polymerase II large subunit phosphoserine (position 2).
Identifier: GO:0140834
Synonyms: RNA polymerase II C-terminal domain S2 kinase activity
Parent terms: is a RNA polymerase II CTD heptapeptide repeat kinase activity
Aspect: molecular function
Evidence codes: ISO sequence orthology; ISS sequence or structural similarity

Genes annotated directly (1):
- Cdk11b (cyclin dependent kinase 11B): enables, ISS; ISO
